# protein exit from endoplasmic reticulum

Organism: Homo sapiens
Source: Harmonizome dataset GO Biological Process Annotations 2023
Set type: biological process
Association: gene-biological process associations from curated gene annotations
Measurement: association by literature curation

The directed movement of proteins from the endoplasmic reticulum. (Gene Ontology, GO_0032527)

Genes (25):
TMEM129 RANGRF OS9 DERL1 SEC16A AUP1 NPLOC4 SEC61B SURF4 ERLEC1 TECPR2 MAP1LC3C HSP90B1 PREB SELENOS SEL1L VCP TMED9 HERPUD1 UFD1 SYVN1 FAF2 LMAN1 DERL2 SEC13

Link: http://amigo.geneontology.org/amigo/term/GO_0032527
